# Periapical Granuloma

Organism: Homo sapiens
Source: DisGeNET, all sources
Class: Disease or Syndrome

Score below 0.1, mostly text-mined (41):
MMP9, TNF, TNFRSF11B, IL1B, TNFSF11, SIRT1, FOXP3, BTF3P11, CD8A, CD34, CD79A, CEACAM8, CCR5, EP300, FOXO3, HSPB1, HSPB2, ICAM1, IFNG, IL1A, IL2RG, IL17A, ITGA4, LGALS1, MDK,
MMP1, MMP2, MMP13, NOS2, PTGS2, CXCL11, TGFB1, VEGFA, VIP, TP63, HSPB3, CD163, PDPN, SIRT2, B3GAT1, IL33

UMLS: C0031029
